Lymphocyte activation antigen 4F2 (SLC3A2)
Therapeutic Target Database, clinical trial target

Gene: SLC3A2
Synonyms: SLC3A2; Lymphocyte activation antigen 4F2 large subunit; CD98; 4F2hc; 4F2 heavy chain antigen; 4F2 cellsurface antigen heavy chain
Function: Required for the function of light chain amino-acid transporters. Involved in sodium-independent, high-affinity transport of large neutral amino acids such as phenylalanine, tyrosine, leucine, arginine and tryptophan. Involved in guiding and targeting of LAT1 and LAT2 to the plasma membrane. When associated with SLC7A6 or SLC7A7 acts as an arginine/glutamine exchanger, following an antiport mechanism for amino acid transport, influencing arginine release in exchange for extracellular amino acids. Plays a role in nitric oxide synthesis in human umbilical vein endothelial cells (HUVECs) via transport of L-arginine. Required for normal and neoplastic cell growth. When associated with SLC7A5/LAT1, is also involved in the transport of L-DOPA across the blood-brain barrier, and that of thyroid hormones triiodothyronine (T3) and thyroxine (T4) across the cell membrane in tissues such as placenta. Involved in the uptake of methylmercury (MeHg) when administered as the L-cysteine or D,L-homocysteine complexes, and hence plays a role in metal ion homeostasis and toxicity. When associated with SLC7A5 or SLC7A8, involved in the cellular activity of small molecular weight nitrosothiols, via the stereoselective transport of L- nitrosocysteine (L-CNSO) across the transmembrane. Together with ICAM1, regulates the transport activity LAT2 in polarized intestinal cells, by generating and delivering intracellular signals. Whenassociated with SLC7A5, plays an important role in transporting L-leucine from the circulating blood to the retina across the inner blood-retinal barrier.

Drugs by highest clinical status
Phase 1: IGN523
